GO term: L-histidine catabolic process
Species: Dictyostelium discoideum
Database: Gene Ontology annotations
Description: The chemical reactions and pathways resulting in the breakdown of L-histidine.
Identifier: GO:0006548
Synonyms: histidine breakdown; histidine catabolism; histidine degradation
Parent terms: is a amino acid catabolic process; is a aromatic amino acid catabolic process; is a imidazole-containing compound catabolic process; is a proteinogenic amino acid catabolic process
Aspect: biological process
Evidence codes: IBA biological aspect of ancestor; IEA electronic annotation

Genes annotated directly (3):
- amdhd1 (amidohydrolase domain containing protein 1): involved in, IEA; IBA
- hal (histidine ammonia-lyase): involved in, IEA
- uroc1 (urocanate hydratase): involved in, IBA
